Rutilus rutilus: curated Gene Ontology annotations
Source: UniProt-GOA
Evidence codes: ISS sequence or structural similarity

follicle-stimulating hormone receptor binding (molecular function, GO:0031762)
- Q49L22 (Glycoprotein hormone subunit beta domain-containing protein): enables, ISS

lutropin-choriogonadotropic hormone receptor binding (molecular function, GO:0031775)
- Q49L22: enables, ISS

protein heterodimerization activity (molecular function, GO:0046982)
- Q49L22: enables, ISS
- B2BEA6 (Glycoprotein hormones alpha chain): enables, ISS

extracellular region (cellular component, GO:0005576)
- gnrh3 (Progonadoliberin-3): located in, ISS
- gnrh2 (Progonadoliberin-2): located in, ISS

plasma membrane (cellular component, GO:0005886)
- opn4 (Melanopsin): located in, ISS

positive regulation of androgen secretion (biological process, GO:2000836)
- Q49L22: involved in, ISS

positive regulation of estradiol secretion (biological process, GO:2000866)
- Q49L22: involved in, ISS

positive regulation of gene expression (biological process, GO:0010628)
- Q49L22: involved in, ISS
